Organism: Homo sapiens
Source: Rat Genome Database disease ontology annotations
Evidence codes: EXP inferred from experiment; IAGP association of genotype and phenotype; ISS sequence or structural similarity

Genes annotated directly (1):
- WDR72 (WD repeat domain 72): EXP from CTD; IAGP from ClinVar; IAGP from OMIM; 4 more

Disease: amelogenesis imperfecta hypomaturation type 2A3
An amelogenesis imperfecta caused by homozygous mutation in the WDR72 gene.
Identifier: DOID:0110061
Synonyms: AI2A3; amelogenesis imperfecta hypomaturation type IIA3; amelogenesis imperfecta type IIA3; WDR72-RELATED DISORDER
Parent terms: is a autosomal recessive disease; is a Amelogenesis Imperfecta Hypomaturation Type
